LATS2 (large tumor suppressor kinase 2)
Homo sapiens, PTMsigDB

Category: kinase substrate sites curated by PhosphoSitePlus

Substrates and sites (17):
- ABL1 (ABL proto-oncogene 1, non-receptor tyrosine kinase): T197
- AMOT (angiomotin): S175
- AMOTL2 (angiomotin like 2): S159
- CDC26 (cell division cycle 26): T7
- CDKN1A (cyclin dependent kinase inhibitor 1A): S146
- INCENP (inner centromere protein): S894
- KIF23 (kinesin family member 23): S814; S716
- LATS2 (large tumor suppressor kinase 2): S835
- MTF1 (metal regulatory transcription factor 1): S152
- PQBP1 (polyglutamine binding protein 1): S247
- PRPS1 (phosphoribosyl pyrophosphate synthetase 1): S285
- PRPS2 (phosphoribosyl pyrophosphate synthetase 2): T285
- RPTOR (regulatory associated protein of MTOR complex 1): S606
- SNAI1 (snail family transcriptional repressor 1): T203
- WWTR1 (WW domain containing transcription regulator 1): S89
- YAP1 (Yes1 associated transcriptional regulator): S109; S127; S381; S61; S164; S127; S109
- YWHAG (tyrosine 3-monooxygenase/tryptophan 5-monooxygenase activation protein gamma): S59
